Organism: Homo sapiens
Source: Alliance of Genome Resources disease annotations
Evidence codes: IAGP association of genotype and phenotype; IEA electronic annotation

Associated genes (3):
- IL10 (interleukin 10): marker via orthology, IEA based on Il10 (Rno)
- TPH1 (tryptophan hydroxylase 1): implicated, IAGP PMID:15544576
- GABRD (gamma-aminobutyric acid type A receptor subunit delta): implicated via orthology, IEA based on Gabrd (Mmu)

Disease: postpartum depression
An endogenous depression that involves intense, sustained and sometimes disabling depression experienced by women after giving birth.
Identifier: DOID:9478
Synonyms: maternity blues; post natal depression; postnatal depression; post partum depression
Parent terms: is a melancholic depression; is a Puerperal Disorders
